Organism: Homo sapiens
Source: Enrichr library PFOCR Pathways 2023
Set type: genes read from a pathway figure of a published paper
Resource: https://pfocr.wikipathways.org/

Genes (16):
DEPTOR, EEF2K, ELF3, IRS1, MAF1, MLST8, MTOR, PDCD4, PDK1, POLI, RAC1, RHEB, RICTOR, TBC1D7, TSC1, TSC2

Gene set: PMC4705829 F1
Study: PMC4705829
